microRNA set: Porcine Reproductive and Respiratory Syndrome Virus Infection
Species: Homo sapiens
Database: miEAA, HMDD precursor

microRNAs (6):
hsa-mir-140 hsa-mir-181a-1 hsa-mir-181a-2 hsa-mir-181b-1 hsa-mir-181b-2 hsa-mir-181c
